Organism: Homo sapiens
Source: ChEA3 tissue library, liver
Content: genes co-expressed with the factor in samples of this tissue

Co-expressed genes (300):
ASB13, NHERF2, GGT5, SLC66A2, STEAP3, TNS2, TSKU, PNPLA2, ECHDC3, MAOA, RDH5, HYAL1, NFIC, ALDH4A1, ESRRA, SLC25A47, LDHD, GFOD2, BOK, SLC25A42, BAIAP2, CYB561A3, ACACB, TMT1B, ANKRD24,
ACBD4, MAPRE3, PTH1R, AGFG2, AZGP1, MOCS1, CYP4F11, PPL, H6PD, C1QTNF1, IL17RC, PC, SDC1, LRP5, CLUH, CRAT, RANBP10, PCDHB6, SLC25A18, HOGA1, TFR2, CES1, ACADS, TTC38, RETSAT,
ITIH4, ABTB2, ETNK2, SARDH, EDN2, LYNX1, BCKDHA, CYP8B1, ACADL, CUX2, PEX14, C1orf226, PHYHD1, CPTP, SELENOO, MFSD2A, RP11-810K23.10, SPANXB1, EZHIP, SMOC1, TST, ZFYVE28, RXRA, AC103563.2, CD99L2,
SOWAHB, C1R, PROC, GCKR, ADRA1B, NADK, NR0B2, PCDHB17P, AOX1, SLC27A5, ACSL1, IVD, APMAP, ADAMTS13, LCAT, GPHN, OAF, KLF15, APOA5, CPN2, AC103563.3, CLU, IGFALS, SHMT1, CTSF,
PLIN1, MLXIPL, MAT1A, CCM2, ABHD14B, ASPG, FAAH, F12, TOB2, KCNB1, GRHPR, C1RL, HAO2, PCDHB8, OGDHL, METRN, TMEM129, ABHD6, ABCD2, NR1I2, ISOC2, FAM163B, TRIM35, GPR153, SLC16A13,
ALDH1L1, ASL, ADAMTSL2, ABLIM3, HGFAC, C8A, PSD4, HAMP, SGK2, HPN, MT1E, C4A, CD14, SLC27A2, BCRP9, PEX11A, SLC22A1, ATG2A, FITM2, ADRA2B, RPH3AL, GUCD1, FAHD2A, SLC47A2, MSRB1,
RP11-644F5.10, CYP4B1, SHPK, GNE, ACOT2, ADRA1A, MASP2, SERPING1, STARD10, APOF, CYP27A1, GCGR, PDK2, POR, GPT, PXDC1, EPHX2, RP3-342P20.2, A1BG, TUT1, MAN1C1, FITM1, AZGP1P1, PNPO, ACSL5,
ALDH2, C4B, SUN2, NUDT16, ANGPTL6, ARMC5, CDH23, SLC43A1, SRPRA, GAMT, MLLT1, HAAO, MOCOS, C1S, CYP4F22, SLC27A4, LHPP, ABCB8, CH507-9B2.3, MCCC2, CRY2, IGSF9, PGM1, SLC22A3, ITIH1,
C19orf12, AGXT, ABCG8, CBX7, GCDH, ADAMTS7P1, RFPL4A, NAGLU, NDST4, PNPLA7, CTIF, ECHDC2, RP11-58O3.1, ARHGEF10L, GPD1, FANCC, CLEC4G, MOGAT2, HAGH, SLC25A25, ENDOG, CBS, RUSF1, ASPDH, RP11-407P15.2,
CYP4F32P, GPRC5C, OR7E39P, NF1P4, DBH, KLC4, THNSL2, C8B, GPC1, TPCN1, REEP6, CPT1A, LIMS2, PALM3, NTN1, PER1, TMEM38A, ABHD8, PCTP, MTCL1P1, ETFDH, CES3, CES2, PCCA, PLIN4,
FTCD, CYP4A11, GADD45G, F9, BHMT2, MAOB, BDH2P1, SYBU, AC010980.2, MPND, SLC28A1, MGLL, KIAA2013, D2HGDH, VIPR1, LRP5L, FPGS, NAA11, KCNK5, SLC25A20, FUOM, SLC25A10, KHK, KCNJ8, PLIN5,
DHRS4, NEU4, SPSB3, SLC38A10, ACSM2B, FBP1, FADS3, PRODH2, HSD11B1, NGEF, RILP, PID1, ADHFE1, TOLLIP, HADHB, PAIP2B, CIDEB, COQ8A, ANKRD2, STPG3, RARRES2, AKR7A3, PHYKPL, HMGCL, KDM8

Transcription factor: ATOH8 (atonal bHLH transcription factor 8)
